Relations of Homo sapiens TMT1B in curated interaction databases, through Pathway Commons

TMT1B interacts with ADAM30 (IntAct/BioGRID) [PMID 28514442, 33961781]; BTF3 (BioGRID) [PMID 33644029]; CLEC2D (BioGRID) [PMID 33961781]; FAM241A (BioGRID) [PMID 33961781]; FFAR1 (BioGRID) [PMID 33961781]; GRPR (IntAct/BioGRID) [PMID 28514442, 33961781]; IL2RA (BioGRID) [PMID 33961781]; IRGC (IntAct/BioGRID) [PMID 28514442, 33961781]; LDLRAD1 (BioGRID) [PMID 33961781]; PLEKHA4 (BioGRID) [PMID 31091453]; RNF4 (BioGRID) [PMID 29180619]; RTN4 (IntAct/BioGRID) [PMID 26186194, 28514442, 33961781]; RUSF1 (BioGRID) [PMID 33961781]; TRIM67 (BioGRID) [PMID 36215168]; VKORC1 (BioGRID) [PMID 21103663].